GO term: N-sulfoglucosamine-3-sulfatase activity
Species: Sus scrofa
Database: Gene Ontology annotations
Description: Catalysis of the hydrolysis of the 3-sulfate groups of the N-sulfo-D-glucosamine 3-O-sulfate units of heparin.
Identifier: GO:0033889
Parent terms: is a sulfuric ester hydrolase activity
Aspect: molecular function
Evidence codes: IEA electronic annotation

Genes annotated directly (1):
- ARSG (arylsulfatase G): enables, IEA
